Set: Exc L3 RORB OTOGL - Brain
Species: Homo sapiens
Database: Enrichr library HuBMAP ASCTplusB augmented 2022
Set type: marker genes of a cell type
Resource: https://hubmapconsortium.github.io/ccf-asct-reporter/

Genes (102):
- ABAT (4-aminobutyrate aminotransferase)
- ALK (ALK receptor tyrosine kinase)
- ANKRD6 (ankyrin repeat domain 6)
- ARNT2 (aryl hydrocarbon receptor nuclear translocator 2)
- ASCL1 (achaete-scute family bHLH transcription factor 1)
- BAALC (BAALC binder of MAP3K1 and KLF4)
- BOC (BOC cell adhesion associated, oncogene regulated)
- C1orf226 (chromosome 1 open reading frame 226)
- CA3 (carbonic anhydrase 3)
- CADM4 (cell adhesion molecule 4)
- CAND2 (cullin associated and neddylation dissociated 2 (putative))
- CARMIL3 (capping protein regulator and myosin 1 linker 3)
- CDO1 (cysteine dioxygenase type 1)
- CLEC18B (C-type lectin domain family 18 member B)
- CNTFR (ciliary neurotrophic factor receptor)
- COL22A1 (collagen type XXII alpha 1 chain)
- COL23A1 (collagen type XXIII alpha 1 chain)
- CORO2B (coronin 2B)
- CRB2 (crumbs cell polarity complex component 2)
- CRMP1 (collapsin response mediator protein 1)
- DCHS1 (dachsous cadherin-related 1)
- DCLK2 (doublecortin like kinase 2)
- DENND2A (DENN domain containing 2A)
- DNALI1 (dynein axonemal light intermediate chain 1)
- EMILIN3 (elastin microfibril interfacer 3)
- EPHB1 (EPH receptor B1)
- ETV1 (ETS variant transcription factor 1)
- FABP7 (fatty acid binding protein 7)
- FAM131B (family with sequence similarity 131 member B)
- FAM181A (family with sequence similarity 181 member A)
- FAM181B (family with sequence similarity 181 member B)
- FREM1 (FRAS1 related extracellular matrix 1)
- FRMPD3 (FERM and PDZ domain containing 3)
- FXYD6 (FXYD domain containing ion transport regulator 6)
- GAL3ST3 (galactose-3-O-sulfotransferase 3)
- GAREM2 (GRB2 associated regulator of MAPK1 subtype 2)
- GCK (glucokinase)
- GDPD2 (glycerophosphodiester phosphodiesterase domain containing 2)
- GLDC (glycine decarboxylase)
- GPR173 (G protein-coupled receptor 173)
- GRIK3 (glutamate ionotropic receptor kainate type subunit 3)
- GRIK5 (glutamate ionotropic receptor kainate type subunit 5)
- ID4 (inhibitor of DNA binding 4)
- IGLON5 (IgLON family member 5)
- IL17RD (interleukin 17 receptor D)
- ITGA7 (integrin subunit alpha 7)
- JAKMIP2 (janus kinase and microtubule interacting protein 2)
- KCNH2 (potassium voltage-gated channel subfamily H member 2)
- KCNIP1 (potassium voltage-gated channel interacting protein 1)
- KCNJ8 (potassium inwardly rectifying channel subfamily J member 8)
- KLHDC8A (kelch domain containing 8A)
- LARGE1 (LARGE xylosyl- and glucuronyltransferase 1)
- LRRC4B (leucine rich repeat containing 4B)
- LRRN1 (leucine rich repeat neuronal 1)
- LRRN3 (leucine rich repeat neuronal 3)
- LZTS1 (leucine zipper tumor suppressor 1)
- MAGED4 (MAGE family member D4)
- MAGED4B (MAGE family member D4B)
- NLGN3 (neuroligin 3)
- NLGN4X (neuroligin 4 X-linked)
- NPAS3 (neuronal PAS domain protein 3)
- NUDT10 (nudix hydrolase 10)
- NYAP1 (neuronal tyrosine phosphorylated phosphoinositide-3-kinase adaptor 1)
- PCDHB10 (protocadherin beta 10)
- PCDHB14 (protocadherin beta 14)
- PCDHB15 (protocadherin beta 15)
- PCDHGC4 (protocadherin gamma subfamily C, 4)
- PLCH1 (phospholipase C eta 1)
- PROM1 (prominin 1)
- PTCH1 (patched 1)
- PTPRZ1 (protein tyrosine phosphatase receptor type Z1)
- REEP2 (receptor accessory protein 2)
- RFX4 (regulatory factor X4)
- RGMA (repulsive guidance molecule BMP co-receptor a)
- RHBDL3 (rhomboid like 3)
- RMST (rhabdomyosarcoma 2 associated transcript)
- RND2 (Rho family GTPase 2)
- RTL5 (retrotransposon Gag like 5)
- SALL2 (spalt like transcription factor 2)
- SCUBE2 (signal peptide, CUB domain and EGF like domain containing 2)
- SDK2 (sidekick cell adhesion molecule 2)
- SEMA5B (semaphorin 5B)
- SLC26A10P (solute carrier family 26 member 10, pseudogene)
- SLC35F1 (solute carrier family 35 member F1)
- SOX1 (SRY-box transcription factor 1)
- SOX8 (SRY-box transcription factor 8)
- STK32A (serine/threonine kinase 32A)
- TECTA (tectorin alpha)
- TM6SF2 (transmembrane 6 superfamily member 2)
- TMEM169 (transmembrane protein 169)
- TMEM178B (transmembrane protein 178B)
- TMEM198 (transmembrane protein 198)
- TRIB2 (tribbles pseudokinase 2)
- TRO (trophinin)
- TSNAXIP1 (translin associated factor X interacting protein 1)
- TSPAN11 (tetraspanin 11)
- TSPYL3 (TSPY like 3)
- TTYH1 (tweety family member 1)
- VANGL2 (VANGL planar cell polarity protein 2)
- WSCD1 (WSC domain sialate O sulfotransferase 1)
- ZCCHC18 (zinc finger CCHC-type containing 18)
- ZNF334 (zinc finger protein 334)
